Organism: Homo sapiens
Source: miEAA, miRWalk GO mature

microRNAs (58):
- hsa-miR-215-5p
- hsa-miR-193b-3p
- hsa-miR-149-5p
- hsa-miR-216a-5p
- hsa-miR-145-5p
- hsa-miR-423-3p
- hsa-miR-19b-3p
- hsa-miR-181c-5p
- hsa-miR-9-5p
- hsa-miR-30b-5p
- hsa-miR-331-3p
- hsa-miR-155-5p
- hsa-miR-484
- hsa-miR-34a-5p
- hsa-miR-346
- hsa-miR-125b-5p
- hsa-miR-128-3p
- hsa-miR-25-3p
- hsa-miR-421
- hsa-miR-19a-3p
- hsa-miR-24-3p
- hsa-miR-324-5p
- hsa-miR-199a-5p
- hsa-miR-103a-3p
- hsa-miR-328-3p
- hsa-miR-1-3p
- hsa-miR-30e-3p
- hsa-miR-766-3p
- hsa-miR-30d-5p
- hsa-miR-92a-3p
- hsa-miR-615-3p
- hsa-miR-16-5p
- hsa-miR-18a-3p
- hsa-miR-320a-3p
- hsa-miR-375-3p
- hsa-miR-449a
- hsa-miR-449b-5p
- hsa-miR-204-5p
- hsa-miR-181b-5p
- hsa-let-7c-5p
- hsa-miR-101-3p
- hsa-miR-130b-3p
- hsa-miR-21-5p
- hsa-miR-217-5p
- hsa-miR-124-3p
- hsa-miR-92b-3p
- hsa-miR-132-3p
- hsa-miR-138-5p
- hsa-miR-30c-5p
- hsa-miR-181a-5p
- hsa-let-7a-5p
- hsa-miR-98-5p
- hsa-miR-26a-5p
- hsa-miR-214-3p
- hsa-miR-26b-5p
- hsa-miR-93-5p
- hsa-miR-192-5p
- hsa-let-7e-5p

microRNA set: GO0035098 esc e z complex
